Organism: Danio rerio
Source: FishEnrichr library GO Biological Process GeneRIF Predicted zscore
Set type: genes predicted for the term from their co-expression with genes already linked to it

Genes (87):
- mmp13a.1 (matrix metallopeptidase 13a, tandem duplicate 1)
- tnfrsf1a (tumor necrosis factor receptor superfamily, member 1a)
- guca1ab.1 (guanylate cyclase activator 1Ab.1)
- aldh1a2 (aldehyde dehydrogenase 1 family, member A2)
- wls (Wnt ligand secretion mediator)
- inhbb (inhibin subunit beta B)
- mmp14b (matrix metallopeptidase 14b (membrane-inserted))
- gatd3l (glutamine amidotransferase class 1 domain containing 3, like)
- crabp2a (cellular retinoic acid binding protein 2, a)
- acvrl1 (activin A receptor like type 1)
- ephb4b (eph receptor B4b)
- jupa (junction plakoglobin a)
- pard6gb (par-6 family cell polarity regulator gamma b)
- col12a1b (collagen, type XII, alpha 1b)
- col1a1b (collagen, type I, alpha 1b)
- mmp14a (matrix metallopeptidase 14a (membrane-inserted))
- ptges (prostaglandin E synthase)
- slc20a1b (solute carrier family 20 member 1b)
- twist3 (twist3)
- met (MET proto-oncogene, receptor tyrosine kinase)
- ctsk (cathepsin K)
- sdc4 (syndecan 4)
- dlx3b (distal-less homeobox 3b)
- il4r.1 (interleukin 4 receptor, tandem duplicate 1)
- cyp26b1 (cytochrome P450 family 26 subfamily B member 1)
- elovl4b (ELOVL fatty acid elongase 4b)
- ddit3 (DNA damage inducible transcript 3)
- lum (lumican)
- furina (furin, paired basic amino acid cleaving enzyme a)
- prdm1a (PR domain containing 1a, with ZNF domain)
- kremen1 (kringle containing transmembrane protein 1)
- tgfb3 (transforming growth factor, beta 3)
- cav1 (caveolin 1)
- prnpa (prion protein a (Kanno blood group))
- rho (rhodopsin)
- pdgfrb (platelet-derived growth factor receptor, beta polypeptide)
- dusp6 (dual specificity phosphatase 6)
- mmp11a (matrix metallopeptidase 11a)
- adgrg6 (adhesion G protein-coupled receptor G6)
- cisha (cytokine inducible SH2 containing protein a)
- vclb (vinculin b)
- itga8 (integrin subunit alpha 8)
- il6st (interleukin 6 cytokine family signal transduce)
- cdon (cell adhesion associated, oncogene regulated)
- sparc (secreted protein, acidic, cysteine-rich (osteonectin))
- quob (quattro b)
- fn1a (fibronectin 1a)
- tgfb1a (transforming growth factor, beta 1a)
- gli2a (GLI family zinc finger 2a)
- opn1lw1 (opsin 1 (cone pigments), long-wave-sensitive, 1)
- spry4 (sprouty homolog 4 (Drosophila))
- plxnb2a.1 (plexin b2a, tandem duplicate 1)
- creb3l2 (cAMP responsive element binding protein 3 like 2)
- ackr3b (atypical chemokine receptor 3b)
- rpl22 (ribosomal protein L22)
- stat3 (signal transducer and activator of transcription 3 (acute-phase response factor))
- tspan36 (tetraspanin 36)
- trib3 (tribbles pseudokinase 3)
- jdp2b (Jun dimerization protein 2b)
- col12a1a (collagen, type XII, alpha 1a)
- net1 (neuroepithelial cell transforming 1)
- piezo1 (piezo type mechanosensitive ion channel component 1 (Er blood group))
- jag1b (jagged canonical Notch ligand 1b)
- igf2b (insulin like growth factor 2b)
- gna12a (G protein subunit alpha 12a)
- myo1b (myosin IB)
- tp63 (tumor protein p63)
- cd2ap (CD2 associated protein)
- ednraa (endothelin receptor type Aa)
- fosl2 (FOS like 2, AP-1 transcription factor subunit)
- aqp3a (aquaporin 3a)
- ptgs2a (prostaglandin-endoperoxide synthase 2a)
- cldnb (claudin b)
- sdc2 (syndecan 2)
- hs3st3l (heparan sulfate (glucosamine) 3-O-sulfotransferase 3-like)
- pdgfra (platelet-derived growth factor receptor, alpha polypeptide)
- sfrp5 (secreted frizzled-related protein 5)
- rnf213a (ring finger protein 213a)
- prdm5 (PR domain containing 5)
- cxcl18b (chemokine (C-X-C motif) ligand 18b)
- mdka (midkine a)
- gadd45ab (growth arrest and DNA damage inducible alpha b)
- foxo4 (forkhead box O4)
- yap1 (Yes1 associated transcriptional regulator)
- kitlga (kit ligand a)
- hes1 (hes family bHLH transcription factor 1)
- loxl3b (lysyl oxidase like 3b)

Set: hematopoietic stem cell proliferation (GO:0071425)
